GO term: tRNA (guanine(7)-N2)-methyltransferase activity
Species: Gallus gallus
Database: Gene Ontology annotations
Description: Catalysis of the reaction: guanosine(7) in tRNA + S-adenosyl-L-methionine = H+ + N(2)-methylguanosine(7) in tRNA + S-adenosyl-L-homocysteine.
Identifier: GO:0160118
Parent terms: is a N-methyltransferase activity; is a tRNA (guanine) methyltransferase activity
Aspect: molecular function
Evidence codes: IEA electronic annotation

Genes annotated directly (1):
- THUMPD3 (THUMP domain containing 3): enables, IEA
